HPO Gene-Disease Associations
Organism: Homo sapiens
Source: Harmonizome
Phenotype-causing gene mutations of human phenotypes from disease knowledgebases

irregular sclerosis of hand bones: GJA1
increased cellular sensitivity to uv light: ERCC3, ERCC6, ERCC8, UVSSA
increased upper to lower segment ratio: FGD1
  Elevated ratio between the upper and the lower segment of the body, where the lower segment is defined as the length between the top of pubic symphysis to floor, and the upper segment is defined as the top of head to top of pubic symphysis. (Human Phenotype Ontology, HP_0012774)
retinal hamartoma: AKT1, NF2, PTEN, TSC1, TSC2
  A hamartoma (a benign, focal malformation consisting of a disorganized mixture of cells and tissues) of the retina. (Human Phenotype Ontology, HP_0009594)
abnormality of the crus of the helix: FGFR2, TWIST1
  An abnormality of the crus of the helix (FMA:61024), which is the horizontal piece of cartilage located outside the ear canal that divides the upper and lower parts of the ear. (Human Phenotype Ontology, HP_0009895)
abnormality of zinc homeostasis: SLC30A2
  An abnormality of zinc ion homeostasis. (Human Phenotype Ontology, HP_0008277)
adrenocorticotropin (acth) receptor (acthr) defect: AAAS
  Adrenal insufficiency secondary to a defect in the ACTH receptor. (Human Phenotype Ontology, HP_0008259)
gastritis: AIRE, CDH1, KRAS, LRBA
  A stomach disease that is an inflammation of the lining of the stomach. (Human Disease Ontology, DOID_4029)
papillary renal cell carcinoma: CDC73, MET, PRCC
  A renal cell carcinoma that is characterized by the development of multiple, bilateral papillary renal tumors. (Human Disease Ontology, DOID_4465)
ekg: t-wave abnormalities: DCAF17, MECP2, SCN4B
  An abnormality of the T wave on the electrocardiogram, which mainly represents the repolarization of the ventricles. (Human Phenotype Ontology, HP_0005135)
broad middle phalanx of finger: COL10A1
  Increased width of the middle phalanx of finger. (Human Phenotype Ontology, HP_0009844)
neovascularization of peripheral and posterior retina: CAPN5
hypoplastic nasal bridge: DHCR24
elevated serum transaminases during infections: ALG6, COG8
  Elevations of the levels of SGOT (serum glutamic oxaloacetic transaminase) and SGPT (serum glutamic pyruvic transaminase) that occur during infections. (Human Phenotype Ontology, HP_0008150)
restricted neck movement due to contractures: COL6A2, LMNA
cerebellar hemisphere hypoplasia: TSEN34
absent forearm: LMBR1
aplasia/hypoplasia of the choroid: TRIM37
  Absence or underdevelopment of the choroid. (Human Phenotype Ontology, HP_0001122)
abnormality of the distal phalanx of the 2nd finger: COL2A1, FGFR2, TWIST1
recurrent cerebral hemorrhage: APP
  Recurrent bleeding into the parenchyma of the brain. (Human Phenotype Ontology, HP_0004968)
short metacarpals with rounded proximal ends: ADAMTSL2
anterior rounding of vertebral bodies: TBX15
peripheral nerve compression: EXT1, EXT2
thyroid hyperplasia: PRKAR1A, TSHR
  Hyperplasia of the thyroid gland. (Human Phenotype Ontology, HP_0008249)
abnormality of the first metatarsal bone: ABCC9, ACVR1, CANT1, FGFR2, HOXA13, TWIST1
  An anomaly of the first metatarsal bone. (Human Phenotype Ontology, HP_0010054)
precocious puberty with sertoli cell tumor: STK11
abnormality of the 3rd metacarpal: FLNA, LBR
  Any abnormality of the third metacarpal bone. (Human Phenotype Ontology, HP_0010011)
cranial asymmetry: HRAS, KRAS, PEX19
  Asymmetry of the bones of the skull. (Human Phenotype Ontology, HP_0000267)
thick upper lip vermilion: ABCC9, COL11A1, NAA10, NOG, SC5D, STRADA
  Height of the vermilion of the upper lip in the midline more than 2 SD above the mean. Alternatively, an apparently increased height of the vermilion of the upper lip in the frontal view (subjective). (Human Phenotype Ontology, HP_0000215)
choroid plexus calcification: CTSC, GNAS
  The presence of calcium deposition in the choroid plexus. (Human Phenotype Ontology, HP_0006960)
